Organism: Homo sapiens
Source: Gene Ontology annotations
Aspect: biological process
Evidence codes: IEA electronic annotation; ISS sequence or structural similarity

Genes annotated directly (4):
- IL1B (interleukin 1 beta): involved in, ISS; IEA
- PTGER3 (prostaglandin E receptor 3): involved in, ISS
- PTGS2 (prostaglandin-endoperoxide synthase 2): involved in, ISS; IEA
- TNF (tumor necrosis factor): involved in, ISS; IEA

Further genes annotated to more specific terms (2):
TNFRSF11A, TNFSF11

GO term: positive regulation of fever generation
Any process that activates or increases the frequency, rate, or extent of fever generation.
Identifier: GO:0031622
Synonyms: positive regulation of pyrexia; up regulation of fever; up-regulation of fever; upregulation of fever
Parent terms: is a positive regulation of acute inflammatory response; is a regulation of fever generation; is a positive regulation of heat generation
Regulates: positively regulates fever generation
Child terms with annotated genes: positive regulation of fever generation by positive regulation of prostaglandin secretion (2)
